Transcription factor: LHX6 (LIM homeobox 6)
Species: Homo sapiens
Database: ChEA3 tissue library, skin
Content: genes co-expressed with the factor in samples of this tissue

Co-expressed genes (300):
VWF, APLN, SELP, EGFL7, GIMAP1-GIMAP5, ESAM, BCL6B, MMRN2, CDH5, CLDN5, BMP6, VWFP1, PDE2A, PDGFB, ROBO4, SH2D3C, ICAM2, FLT4, ECSCR, DMRT3, MFNG, ERG, DIPK2B, PECAM1, HYAL2,
CCM2L, GRAP, DIPK1B, ESX1, PCDH12, CAVIN2, GIMAP8, ADGRF5, GJA4, DMTN, DHH, HOXD1, RAMP2, AFAP1L1, TSPAN15, DYSF, TIE1, DEPP1, SH3TC1, SEMA3G, RLN2, BEX2, SHANK3, RP11-763B22.3, APH1A,
NPM3, CCNO, TMED9, HDAC1, SERPINF2, BAK1, BEX5, CD93, HHIP, DUSP9, TSPAN12, AAMP, EFEMP1, RASIP1, SYNGR4, RELN, LYVE1, GIMAP6, RPS2, C1orf115, AHCY, FAU, CILP, CD1D, PTPRB,
EDN1, ALPK3, TDRKH, EMD, SHISA3, TMEM88, PLXNA2, AP1M2, RPS16, COPZ1, SOX18, PLIN4, S1PR1, GALNT18, KRTCAP3, AC255361.1, TBX1, RNF167, TWNK, RP4-539M6.19, GPR146, HSF2BP, RPL29, CD34, PORCN,
VAMP8, RPL8, KDF1, RPLP0, MYLK2, DCTPP1, LTC4S, CALR3, FGF16, ACKR1, YDJC, AK2, NUP62CL, DOCK6, MRPL37, ADCK2, CCL14, RPS2P5, RPL39, RAC3, SOX17, CKMT1B, EPHB4, MCAM, CHTF8,
PRSS21, CH507-42P11.2, LBX1, MAPK11, RP11-423H2.1, SLC37A4, HSPA12B, NPR1, PROSER2, BCAP31, MRPS26, GTF2H4, PPIH, EEF1G, MTA2, TSTD1, HDHD5, PSPHP1, HSD17B8, RPL10, EFNA1, PLVAP, TXNDC5, SEC23B, ARF5,
ZNF768, KCNIP1, PALD1, RPS21, HMCES, ADAM15, IL3RA, RP4-742C19.12, RPL7A, PGAP2, SHMT2, ZMYND19, HCLS1, RPS6KA1, SNRPB, RP11-26H16.4, C19orf33, ADAMTS18, RPS5, F12, NR2C2AP, ARVCF, HDAC3, AUP1, CKMT1A,
SDF2L1, VSTM2L, DDN, RPL35, IMPDH2, RPL27A, MTFP1, EI24, TMEM141, YARS1, RPS17, KANK3, FAM124B, ATF4, LYLDT1, ZNF296, ARHGDIB, CCDC51, RPS7, THOC3, RPS12, FBL, F11R, HBQ1, MRPL12,
SNCG, CRYBB3, NXT1, MANBAL, MANF, FLOT2, CMTM8, CLEC14A, RASSF7, RPL18, FAM241B, TRABD, TRAP1, PYGO2, STXBP2, UQCRH, RPL11, EIF3K, THSD1, RP11-544M22.13, MIF4GD, CSNK1E, BCR, EIF6, OCIAD2,
TMEM235, PES1, CYC1, MNX1, GOLT1A, RPS10, PPP1R8, DQX1, TMEM52, SDR42E1P1, SLC25A39, TSC22D3, BMX, RCC1, GALE, PICK1, GRK6, TOMM20, DTNB, CAMP, CPA2, PRKCZ, PFDN6, KHK, MST1R,
TGM4, SUGCT, PARD6A, RLN1, TMEM125, HEY1, MMRN1, CRYGC, PRELID1, SUV39H1, PRDM13, RAB5IF, EPOP, HMGN1, FGD5, ENTPD3, OVOL2, SENP3, STK16, TINAGL1, GPC5, ENSA, CHLSN, TMEM253, MYBPHL,
PDCD2L, MRPL24, DDRGK1, TUFM, LCN6, RP11-211N8.3, BIK, CBY2, PROCR, SPINT2, ALOX5AP, SPNS3, HOXC13, ARRB2, POLR1D, DDOST, GLUL, DDIT4, RPS26, GMDS, TNFRSF6B, ADISSP, YRDC, CIAPIN1, SRSF9
